# cellular response to dithiothreitol (GO:0072721)

Organism: Homo sapiens
Source: miEAA, GO Annotations indirect mature

microRNAs (41):
- hsa-miR-4640-5p
- hsa-miR-8059
- hsa-miR-7109-5p
- hsa-miR-4743-5p
- hsa-miR-505-5p
- hsa-miR-6783-3p
- hsa-miR-99a-5p
- hsa-miR-1343-3p
- hsa-miR-196b-3p
- hsa-miR-6885-5p
- hsa-miR-3918
- hsa-miR-765
- hsa-miR-92a-3p
- hsa-miR-4726-5p
- hsa-miR-6829-5p
- hsa-miR-4488
- hsa-miR-4697-5p
- hsa-miR-1237-5p
- hsa-miR-1204
- hsa-miR-6784-5p
- hsa-miR-328-5p
- hsa-miR-6887-5p
- hsa-miR-939-3p
- hsa-miR-4471
- hsa-miR-2277-3p
- hsa-miR-6851-5p
- hsa-miR-6895-5p
- hsa-miR-6742-3p
- hsa-miR-6134
- hsa-miR-1268b
- hsa-miR-6852-5p
- hsa-miR-7112-5p
- hsa-miR-185-3p
- hsa-miR-4508
- hsa-miR-3689d
- hsa-miR-1268a
- hsa-miR-665
- hsa-miR-4632-3p
- hsa-miR-6795-5p
- hsa-miR-637
- hsa-miR-885-3p
